# Proton-coupled neutral amino acid transporters

Organism: Rattus norvegicus
Source: Reactome, Enrichment Map gene sets
Note: members projected from human orthologs

Genes (2):
Slc36a1 Slc36a2

Identifier: 10185315
